Relations of Homo sapiens RAB11FIP4 in curated interaction databases, through Pathway Commons

RAB11FIP4 interacts with ARF5 (IntAct/DIP) [PMID 17030804]; ARF6 (IntAct/DIP/BioGRID) [PMID 16148947, 17030804, 22522702]; DUSP14 (IntAct/BioGRID) [PMID 28514442, 33961781]; ECPAS (BioGRID) [PMID 20682791]; ELFN2 (BioGRID) [PMID 33961781]; FBXO28 (IntAct/BioGRID) [PMID 28514442, 33961781]; FGF4 (BioGRID) [PMID 33961781]; GFI1B (IntAct/BioGRID/HPRD) [PMID 16713569]; KXD1 (BioGRID) [PMID 33961781]; LRRC15 (IntAct/BioGRID) [PMID 28514442]; MAD2L2 (IntAct/BioGRID) [PMID 32296183]; PKNOX1 (IntAct) [PMID 35914814]; POC5 (IntAct) [PMID 30845169]; RAB11A (IntAct/DIP/BioGRID/HPRD) [PMID 12470645, 16148947, 17030804]; RAB11B (BioGRID) [PMID 33961781]; RAB11FIP2 (BioGRID) [PMID 12470645]; RAB11FIP3 (IntAct/BioGRID/HPRD) [PMID 12470645, 28514442, 33961781]; RAB11FIP5 (BioGRID/HPRD) [PMID 12470645]; RACGAP1 (IntAct) [PMID 18511905]; S100A3 (IntAct/BioGRID) [PMID 28514442, 33961781]; SELENBP1 (IntAct/BioGRID) [PMID 28514442, 33961781]; SPECC1 (IntAct/BioGRID) [PMID 28514442, 33961781]; SYCE1 (BioGRID) [PMID 33961781]; TM9SF1 (HPRD) [PMID 12470645]; TNIP2 (IntAct/BioGRID) [PMID 28514442, 33961781].
RAB11FIP4 interacts with TSG101 (BioGRID) [PMID 22348143]; VIRMA (BioGRID) [PMID 29507755].